Jaculus jaculus: curated Gene Ontology annotations
Source: UniProt-GOA
Evidence codes: ISS sequence or structural similarity

extracellular region (cellular component, GO:0005576)
- APOA1 (Apolipoprotein A-I): located in, ISS

mitochondrial inner membrane (cellular component, GO:0005743)
- MT-CYB (Cytochrome b): located in, ISS

protein homodimerization activity (molecular function, GO:0042803)
- APOA1: enables, ISS

positive regulation of cholesterol efflux (biological process, GO:0010875)
- APOA1: involved in, ISS

positive regulation of phagocytosis (biological process, GO:0050766)
- APOA1: involved in, ISS

positive regulation of phospholipid efflux (biological process, GO:1902995)
- APOA1: involved in, ISS

protein stabilization (biological process, GO:0050821)
- APOA1: involved in, ISS
